Relations of Homo sapiens TMEM132A in curated interaction databases, through Pathway Commons

TMEM132A interacts with ALPG (BioGRID) [PMID 33961781]; ANTXR1 (BioGRID) [PMID 33961781]; ARGLU1 (IntAct/BioGRID) [PMID 26496610]; ARL6IP4 (IntAct/BioGRID) [PMID 26496610]; ASIC4 (BioGRID) [PMID 33961781]; ATG2A (IntAct/BioGRID) [PMID 26496610]; B3GNT3 (BioGRID) [PMID 33961781]; BRICD5 (BioGRID) [PMID 33961781]; BTNL2 (BioGRID) [PMID 33961781]; C1QA (BioGRID) [PMID 33961781]; C1QB (BioGRID) [PMID 33961781]; C1QTNF9B (BioGRID) [PMID 33961781]; C1orf54 (BioGRID) [PMID 33961781]; CALR3 (IntAct/BioGRID) [PMID 26186194, 28514442, 33961781]; CANT1 (BioGRID) [PMID 33961781]; CBLN4 (BioGRID) [PMID 33961781]; CEACAM8 (BioGRID) [PMID 33961781]; CELA3A (IntAct/BioGRID) [PMID 28514442]; CEP55 (IntAct/BioGRID) [PMID 26496610]; CLEC12B (BioGRID) [PMID 33961781]; COX6B1 (IntAct/BioGRID) [PMID 26496610]; CRIPTO (BioGRID) [PMID 33961781]; CRISP2 (BioGRID) [PMID 33961781]; CST11 (BioGRID) [PMID 33961781]; CST9L (BioGRID) [PMID 33961781].
TMEM132A interacts with DBI (IntAct/BioGRID) [PMID 26496610]; DEFA1 (IntAct/BioGRID) [PMID 28514442, 33961781]; DEFA1B (IntAct/BioGRID) [PMID 28514442, 33961781]; DEFA5 (IntAct/BioGRID) [PMID 28514442, 33961781]; DNASE1L1 (BioGRID) [PMID 33961781]; DNASE2B (IntAct/BioGRID) [PMID 26186194, 28514442, 33961781]; ECPAS (IntAct/BioGRID) [PMID 26496610]; EFNA2 (BioGRID) [PMID 33961781]; ENOPH1 (IntAct/BioGRID) [PMID 26496610]; EPHA7 (BioGRID) [PMID 33961781]; FIBIN (BioGRID) [PMID 33961781]; FUT8 (BioGRID) [PMID 33961781]; FYN (IntAct/BioGRID) [PMID 26496610]; FZD6 (IntAct/BioGRID) [PMID 26496610]; GAA (IntAct/BioGRID) [PMID 28514442, 33961781]; GCC1 (IntAct/BioGRID) [PMID 26496610]; GNB1L (IntAct/BioGRID) [PMID 26496610]; GOLGA2 (IntAct/BioGRID) [PMID 26496610]; GOLGA5 (IntAct/BioGRID) [PMID 26496610]; HLA-C (BioGRID) [PMID 33961781]; HLA-DRA (BioGRID) [PMID 33961781]; HS3ST2 (IntAct/BioGRID) [PMID 28514442]; HSPA5 (BioGRID) [PMID 12514190]; ICAM5 (IntAct/BioGRID) [PMID 26496610]; IGLL5 (BioGRID) [PMID 33961781].
TMEM132A interacts with IL5RA (BioGRID) [PMID 33961781]; IRF3 (BioGRID) [PMID 33961781]; KIR3DL2 (IntAct/BioGRID) [PMID 28514442]; KLF16 (IntAct/BioGRID) [PMID 26496610]; KLK15 (BioGRID) [PMID 33961781]; LAMTOR1 (IntAct/BioGRID) [PMID 26496610]; LILRA5 (BioGRID) [PMID 33961781]; LIMS1 (IntAct/BioGRID) [PMID 26496610]; LLCFC1 (BioGRID) [PMID 33961781]; LY86 (BioGRID) [PMID 33961781]; LYPD2 (BioGRID) [PMID 33961781]; LYZL1 (BioGRID) [PMID 33961781]; LYZL6 (BioGRID) [PMID 33961781]; MAGT1 (BioGRID) [PMID 33961781]; MEGF10 (IntAct) [PMID 12421765, 14681467]; MFAP4 (BioGRID) [PMID 33961781]; MFHAS1 (IntAct/BioGRID) [PMID 26496610]; MGAT4C (IntAct/BioGRID) [PMID 28514442, 33961781]; MITD1 (IntAct/BioGRID) [PMID 26496610]; MOV10 (BioGRID) [PMID 22658674]; MPPE1 (IntAct/BioGRID) [PMID 28514442]; MYH6 (IntAct/BioGRID) [PMID 26496610]; NAAA (IntAct/BioGRID) [PMID 26186194, 28514442, 33961781]; NCOA3 (IntAct/BioGRID) [PMID 26496610]; NCR3 (BioGRID) [PMID 33961781].
TMEM132A interacts with NDST1 (IntAct/BioGRID) [PMID 26496610]; NES (IntAct/BioGRID) [PMID 26496610]; NPTX1 (IntAct/BioGRID) [PMID 26496610]; NTRK1 (BioGRID) [PMID 25921289]; PAPSS1 (IntAct/BioGRID) [PMID 26496610]; PCDH20 (IntAct/BioGRID) [PMID 28514442, 33961781]; PCDHA8 (BioGRID) [PMID 33961781]; PCDHB3 (BioGRID) [PMID 33961781]; PCDHGA5 (IntAct/BioGRID) [PMID 28514442, 33961781]; PCDHGA7 (BioGRID) [PMID 33961781]; PCDHGA9 (BioGRID) [PMID 33961781]; PCDHGB4 (IntAct/BioGRID) [PMID 28514442]; PCDHGC5 (BioGRID) [PMID 33961781]; PDGFRA (BioGRID) [PMID 33961781]; PNLIPRP1 (IntAct/BioGRID) [PMID 28514442, 33961781]; PRG2 (BioGRID) [PMID 33961781]; PTCH1 (IntAct/BioGRID) [PMID 26186194, 28514442, 33961781]; PTPRK (BioGRID) [PMID 26186194]; RAD50 (IntAct/BioGRID) [PMID 26496610]; RNF4 (BioGRID) [PMID 29180619]; SCGB2A2 (BioGRID) [PMID 33961781]; SCLT1 (IntAct/BioGRID) [PMID 26496610]; SDF2L1 (BioGRID) [PMID 33961781]; SEC62 (IntAct/BioGRID) [PMID 26496610]; SIAE (BioGRID) [PMID 26186194].
TMEM132A interacts with SIGLEC10 (IntAct/BioGRID) [PMID 28514442]; SIRPD (BioGRID) [PMID 33961781]; SLAMF1 (IntAct/BioGRID) [PMID 28514442]; SLC1A5 (IntAct/BioGRID) [PMID 26496610]; SMYD5 (IntAct/BioGRID) [PMID 26496610]; SPCS3 (BioGRID) [PMID 33961781]; ST8SIA4 (IntAct/BioGRID) [PMID 28514442, 33961781]; ST8SIA5 (BioGRID) [PMID 33961781]; STX3 (IntAct/BioGRID) [PMID 26496610]; TAFAZZIN (IntAct/BioGRID) [PMID 26186194, 28514442, 33961781]; TGOLN2 (BioGRID) [PMID 35696571]; TMED6 (IntAct/BioGRID) [PMID 28514442]; TMEM106A (BioGRID) [PMID 33961781]; TMEM25 (IntAct/BioGRID) [PMID 26186194, 28514442, 33961781]; TMEM87A (BioGRID) [PMID 33961781]; TOP3B (BioGRID) [PMID 35748872]; TRGV3 (BioGRID) [PMID 33961781]; TRIOBP (IntAct/BioGRID) [PMID 26496610]; TSHR (BioGRID) [PMID 33961781]; UBC (BioGRID) [PMID 23314748]; USP15 (IntAct/BioGRID) [PMID 26496610]; WDFY3 (IntAct/BioGRID) [PMID 26496610]; WWP2 (IntAct/BioGRID) [PMID 26496610].